SLC25A39 (Homo sapiens): relations recorded in MSigDB transcription factor motif sets

SLC25A39 has its expression controlled by EGR2; EGR4; FOXF2; FOXO1; SP1.